# competitive fitness: increased (part 1 of 11)

Organism: Saccharomyces cerevisiae S288C
Source: Saccharomyces Genome Database phenotype annotations

The ability of a mutant strain to grow or survive under conditions of direct competition with wild type or other mutants.

Genes whose perturbation gives this phenotype (2424):
- UBX6: null, homozygous diploid, competitive growth, glycerol medium (YPG) PMID:23103169
- YHR131C: null, competitive growth, minimal medium, Relative fitness score: 1.005 PMID:18622397; null, homozygous diploid, competitive growth, glycerol medium (YPG) PMID:23103169
- YLR108C: null, competitive growth, minimal medium, Relative fitness score: 1.009 PMID:18622397; null, homozygous diploid, competitive growth, glycerol medium (YPG) PMID:23103169; null, homozygous diploid, competitive growth, synthetic complete medium (SC) PMID:23103169
- YPS1: null, competitive growth, minimal medium, Relative fitness score: 1.01 PMID:18622397
- ENO1: null, competitive growth, minimal medium, Relative fitness score: 1.014 PMID:18622397
- RTR2: null, competitive growth, minimal medium, Relative fitness score: 1.001 PMID:18622397
- NCW2: null, competitive growth, minimal medium, Relative fitness score: 1.004 PMID:18622397
- TDA3: null, homozygous diploid, competitive growth, conditions that mimic Phase II of a batch fermentation (equi PMID:24040173
- HMS2: null, competitive growth, minimal medium, Relative fitness score: 1.006 PMID:18622397
- YOR385W: null, competitive growth, minimal medium, Relative fitness score: 1.002 PMID:18622397
- YCL002C: null, competitive growth, minimal medium, Relative fitness score: 1.006 PMID:18622397
- BNA3: null, competitive growth, minimal medium, Relative fitness score: 1.009 PMID:18622397
- TIS11: null, competitive growth, minimal medium, Relative fitness score: 1.003 PMID:18622397; null, competitive growth PMID:21191185; null, homozygous diploid, competitive growth, glycerol medium (YPG) PMID:23103169
- TAG1: null, competitive growth, minimal medium, Relative fitness score: 1.005 PMID:18622397; null, homozygous diploid, competitive growth, rich medium (YPD) w/6% ethanol (ETH) PMID:23103169
- VTC3: null, competitive growth, minimal medium, Relative fitness score: 1.011 PMID:18622397
- HOG1: null, homozygous diploid, competitive growth, synthetic oak exudate medium (OAK) PMID:23103169
- SOL2: null, competitive growth, minimal medium, Relative fitness score: 1.008 PMID:18622397; null, homozygous diploid, competitive growth, synthetic oak exudate medium (OAK) PMID:23103169
- DIE2: null, competitive growth, minimal medium, Relative fitness score: 1.017 PMID:18622397; null, homozygous diploid, competitive growth, glycerol medium (YPG) PMID:23103169
- IMA1: null, competitive growth, minimal medium, Relative fitness score: 1.012 PMID:18622397
- HMS1: null, competitive growth, minimal medium, Relative fitness score: 1.023 PMID:18622397
- YBR090C: null, competitive growth, minimal medium, Relative fitness score: 1.002 PMID:18622397
- HSV2: null, competitive growth, minimal medium, Relative fitness score: 1.002 PMID:18622397
- YIL059C: null, competitive growth, minimal medium, Relative fitness score: 1.004 PMID:18622397
- YOR225W: null, competitive growth, minimal medium, Relative fitness score: 1.004 PMID:18622397; null, homozygous diploid, competitive growth, rich medium (YPD) w/6% ethanol (ETH) PMID:23103169; null, homozygous diploid, competitive growth, synthetic complete medium (SC) PMID:23103169
- YCR102C: null, competitive growth, minimal medium, Relative fitness score: 1.003 PMID:18622397
- PEX29 (Pex29p): null, competitive growth, minimal medium, Relative fitness score: 1.011 PMID:18622397
- PIN2: null, competitive growth, minimal medium, Relative fitness score: 1.004 PMID:18622397; null, homozygous diploid, competitive growth, conditions that mimic Phase I of a batch fermentation (equiv PMID:24040173
- AFT1: null, competitive growth, minimal medium, Relative fitness score: 1.01 PMID:18622397
- YHR112C: null, homozygous diploid, competitive growth, synthetic complete medium (SC) PMID:23103169
- IDH2 (isocitrate dehydrogenase (NAD(+)) IDH2): null, competitive growth, minimal medium, Relative fitness score: 1.002 PMID:18622397
- MLG1: null, competitive growth, minimal medium, Relative fitness score: 1.01 PMID:18622397
- YNL013C: null, homozygous diploid, competitive growth, glycerol medium (YPG) PMID:23103169; null, homozygous diploid, competitive growth, rich medium (YPD) w/6% ethanol (ETH) PMID:23103169; null, homozygous diploid, competitive growth, synthetic complete medium (SC) PMID:23103169; 2 more
- SRL3: null, competitive growth, minimal medium, Relative fitness score: 1.005 PMID:18622397
- YKL063C: null, competitive growth, minimal medium, Relative fitness score: 1.016 PMID:18622397; null, homozygous diploid, competitive growth, glycerol medium (YPG) PMID:23103169
- CMR1: null, competitive growth, minimal medium, Relative fitness score: 1.003 PMID:18622397; null, homozygous diploid, competitive growth, glycerol medium (YPG) PMID:23103169
- YJR037W: null, competitive growth, minimal medium, Relative fitness score: 1.003 PMID:18622397; null, homozygous diploid, competitive growth, synthetic complete medium (SC) PMID:23103169
- SNO3: null, homozygous diploid, competitive growth, conditions that mimic Phase II of a batch fermentation (equi PMID:24040173
- YLR365W: null, competitive growth, minimal medium, Relative fitness score: 1.017 PMID:18622397
- IKI3: null, homozygous diploid, competitive growth, conditions that mimic Phase I of a batch fermentation (equiv PMID:24040173
- AIM2: null, homozygous diploid, competitive growth, synthetic complete medium (SC) PMID:23103169
- TUM1: null, homozygous diploid, competitive growth, conditions that mimic Phase I of a batch fermentation (equiv PMID:24040173
- CLB2: null, homozygous diploid, competitive growth, glycerol medium (YPG) PMID:23103169; null, homozygous diploid, competitive growth, synthetic complete medium (SC) PMID:23103169
- IRC10: null, competitive growth, minimal medium, Relative fitness score: 1.002 PMID:18622397
- FLO10: null, competitive growth, minimal medium, Relative fitness score: 1.002 PMID:18622397
- LOH1: null, competitive growth, minimal medium, Relative fitness score: 1.004 PMID:18622397
- YDR015C: null, competitive growth, minimal medium, Relative fitness score: 1.007 PMID:18622397
- PIP2: null, competitive growth, minimal medium, Relative fitness score: 1.001 PMID:18622397
- SNX3: null, homozygous diploid, competitive growth, synthetic complete medium (SC) PMID:23103169
- TDA4: null, competitive growth, minimal medium, Relative fitness score: 1.012 PMID:18622397
- YLR236C: null, competitive growth, minimal medium, Relative fitness score: 1.007 PMID:18622397
- GIC2: null, homozygous diploid, competitive growth, rich medium (YPD) w/6% ethanol (ETH) PMID:23103169
- RPS30A: null, homozygous diploid, competitive growth, glycerol medium (YPG) PMID:23103169
- YPR1: null, competitive growth, minimal medium, Relative fitness score: 1.006 PMID:18622397
- SDD2: null, competitive growth, minimal medium, Relative fitness score: 1.019 PMID:18622397; null, homozygous diploid, competitive growth, rich medium (YPD) w/6% ethanol (ETH) PMID:23103169; null, homozygous diploid, competitive growth, synthetic complete medium (SC) PMID:23103169
- NTG1: null, competitive growth, minimal medium, Relative fitness score: 1.005 PMID:18622397
- UBP2: null, competitive growth, minimal medium, Relative fitness score: 1.023 PMID:18622397; null, homozygous diploid, competitive growth, glycerol medium (YPG) PMID:23103169
- SEC2: reduction of function, competitive growth, minimal medium, Relative fitness score: 1.002 PMID:18622397
- RGR1: reduction of function, competitive growth, minimal medium, Relative fitness score: 1.009 PMID:18622397
- FRE6: null, competitive growth, minimal medium, Relative fitness score: 1.017 PMID:18622397
- DUG2: null, homozygous diploid, competitive growth, synthetic complete medium (SC) PMID:23103169; null, homozygous diploid, competitive growth, conditions that mimic Phase I of a batch fermentation (equiv PMID:24040173
- ARP6: null, homozygous diploid, competitive growth, glycerol medium (YPG) PMID:23103169; null, homozygous diploid, competitive growth, synthetic complete medium (SC) PMID:23103169
- PRP31: reduction of function, competitive growth, minimal medium, Relative fitness score: 1.005 PMID:18622397
- NDL1: null, competitive growth, minimal medium, Relative fitness score: 1.007 PMID:18622397; null, homozygous diploid, competitive growth, synthetic complete medium (SC) PMID:23103169
- SEN2 (tRNA splicing endonuclease subunit SEN2): reduction of function, competitive growth, minimal medium, Relative fitness score: 1.013 PMID:18622397
- UFD4: null, competitive growth, minimal medium, Relative fitness score: 1.006 PMID:18622397
- YPL185W: null, competitive growth, minimal medium, Relative fitness score: 1.001 PMID:18622397
- IRE1: null, competitive growth, minimal medium, Relative fitness score: 1.004 PMID:18622397
- FUS1: null, competitive growth, minimal medium, Relative fitness score: 1.002 PMID:18622397
- SSY1: reduction of function, competitive growth, minimal medium, Relative fitness score: 1.004 PMID:18622397
- YOR296W: null, homozygous diploid, competitive growth, synthetic oak exudate medium (OAK) PMID:23103169
- HMT1: null, homozygous diploid, competitive growth, glycerol medium (YPG) PMID:23103169
- YBR226C: null, competitive growth, minimal medium, Relative fitness score: 1.006 PMID:18622397
- TDA9: null, homozygous diploid, competitive growth, glycerol medium (YPG) PMID:23103169; null, homozygous diploid, competitive growth, synthetic complete medium (SC) PMID:23103169; null, homozygous diploid, competitive growth, synthetic oak exudate medium (OAK) PMID:23103169
- TRK1: null, homozygous diploid, competitive growth, glycerol medium (YPG) PMID:23103169
- YBR138C: null, competitive growth, minimal medium, Relative fitness score: 1.009 PMID:18622397
- CBR1: null, homozygous diploid, competitive growth, glycerol medium (YPG) PMID:23103169; null, homozygous diploid, competitive growth, rich medium (YPD) w/6% ethanol (ETH) PMID:23103169
- THI22: null, competitive growth, minimal medium, Relative fitness score: 1.002 PMID:18622397
- URA2: null, competitive growth, minimal medium, Relative fitness score: 1.031 PMID:18622397; null, homozygous diploid, competitive growth, glycerol medium (YPG) PMID:23103169; null, homozygous diploid, competitive growth, rich medium (YPD) w/6% ethanol (ETH) PMID:23103169; 1 more
- OGG1: null, competitive growth, minimal medium, Relative fitness score: 1.006 PMID:18622397
- NGL3: null, homozygous diploid, competitive growth, glycerol medium (YPG) PMID:23103169
- ZRG8 (Zrg8p): null, competitive growth, minimal medium, Relative fitness score: 1.004 PMID:18622397
- GRE1: null, competitive growth, minimal medium, Relative fitness score: 1.006 PMID:18622397
- KAR2: reduction of function, competitive growth, minimal medium, Relative fitness score: 1.013 PMID:18622397
- MAG1: null, competitive growth, minimal medium, Relative fitness score: 1.002 PMID:18622397
- SWC3: null, homozygous diploid, competitive growth, glycerol medium (YPG) PMID:23103169; null, homozygous diploid, competitive growth, synthetic complete medium (SC) PMID:23103169
- ALG8: null, competitive growth, minimal medium, Relative fitness score: 1.009 PMID:18622397
- VLD1: null, competitive growth, minimal medium, Relative fitness score: 1.018 PMID:18622397
- RBG1: null, competitive growth, minimal medium, Relative fitness score: 1.024 PMID:18622397; null, homozygous diploid, competitive growth, glycerol medium (YPG) PMID:23103169; null, homozygous diploid, competitive growth, synthetic complete medium (SC) PMID:23103169
- ALG6: null, competitive growth, minimal medium, Relative fitness score: 1.013 PMID:18622397
- MGT1: null, competitive growth, minimal medium, Relative fitness score: 1.017 PMID:18622397
- SAS4: null, competitive growth, minimal medium, Relative fitness score: 1.008 PMID:18622397
- YDL009C: null, homozygous diploid, competitive growth, glycerol medium (YPG) PMID:23103169; null, homozygous diploid, competitive growth, rich medium (YPD) w/6% ethanol (ETH) PMID:23103169
- VVS1: null, competitive growth, minimal medium, Relative fitness score: 1.007 PMID:18622397; null, homozygous diploid, competitive growth, rich medium (YPD) w/6% ethanol (ETH) PMID:23103169
- CIM1: null, competitive growth, minimal medium, Relative fitness score: 1.013 PMID:18622397; null, classical genetics, non-fermentable carbon source | elevated temperature (37°C), competitive growth advantage relative wt on glycerol-containing media at 37°C, with an increase in m PMID:37850632
- YAH1 (adrenodoxin): reduction of function, competitive growth, minimal medium, Relative fitness score: 1.004 PMID:18622397
- ERG1: reduction of function, competitive growth, minimal medium, Relative fitness score: 1.008 PMID:18622397
- HAL9: null, competitive growth, minimal medium, Relative fitness score: 1.053 PMID:18622397
- YLF2: null, homozygous diploid, competitive growth, glycerol medium (YPG) PMID:23103169; null, homozygous diploid, competitive growth, rich medium (YPD) w/6% ethanol (ETH) PMID:23103169
- ECM29: null, competitive growth, minimal medium, Relative fitness score: 1.025 PMID:18622397
- DIG2: null, competitive growth, minimal medium, Relative fitness score: 1.018 PMID:18622397; null, homozygous diploid, competitive growth, glycerol medium (YPG) PMID:23103169; null, homozygous diploid, competitive growth, synthetic oak exudate medium (OAK) PMID:23103169
- YOR097C: null, homozygous diploid, competitive growth, glycerol medium (YPG) PMID:23103169; null, homozygous diploid, competitive growth, conditions that mimic Phase II of a batch fermentation (equi PMID:24040173
- YML082W: null, homozygous diploid, competitive growth, glycerol medium (YPG) PMID:23103169; null, homozygous diploid, competitive growth, synthetic complete medium (SC) PMID:23103169
- RSC8 (Rsc8p): reduction of function, competitive growth, minimal medium, Relative fitness score: 1.014 PMID:18622397
- EXO1: null, competitive growth, minimal medium, Relative fitness score: 1.01 PMID:18622397
- UBX7: null, competitive growth, minimal medium, Relative fitness score: 1.002 PMID:18622397; null, homozygous diploid, competitive growth, rich medium (YPD) w/6% ethanol (ETH) PMID:23103169
- HUT1: null, homozygous diploid, competitive growth, rich medium (YPD) w/6% ethanol (ETH) PMID:23103169
- RSC6: reduction of function, competitive growth, minimal medium, Relative fitness score: 1.014 PMID:18622397
- SAS2 (histone acetyltransferase): null, competitive growth, minimal medium, Relative fitness score: 1.009 PMID:18622397
- CRZ1 (DNA-binding transcription factor CRZ1): null, homozygous diploid, competitive growth, glycerol medium (YPG) PMID:23103169; null, homozygous diploid, competitive growth, synthetic complete medium (SC) PMID:23103169; null, homozygous diploid, competitive growth, synthetic oak exudate medium (OAK) PMID:23103169
- URA4: null, competitive growth, minimal medium, Relative fitness score: 1.015 PMID:18622397
- AKR2: null, competitive growth, minimal medium, Relative fitness score: 1.015 PMID:18622397
- YAF9: null, homozygous diploid, competitive growth, glycerol medium (YPG) PMID:23103169
- AGP3: null, competitive growth, minimal medium, Relative fitness score: 1.002 PMID:18622397
- YGL165C: null, competitive growth, minimal medium, Relative fitness score: 1.007 PMID:18622397
- MHO1: null, competitive growth, minimal medium, Relative fitness score: 1.005 PMID:18622397
- AUS1: null, competitive growth, minimal medium, Relative fitness score: 1.012 PMID:18622397
- YMR119W-A: null, homozygous diploid, competitive growth, rich medium (YPD) w/6% ethanol (ETH) PMID:23103169
- MPO1: null, homozygous diploid, competitive growth, glycerol medium (YPG) PMID:23103169
- PRP22: reduction of function, competitive growth, minimal medium, Relative fitness score: 1.004 PMID:18622397
- TDA7: null, competitive growth, minimal medium, Relative fitness score: 1.014 PMID:18622397; null, homozygous diploid, competitive growth, glycerol medium (YPG) PMID:23103169; null, homozygous diploid, competitive growth, synthetic oak exudate medium (OAK) PMID:23103169
- PEX14: null, homozygous diploid, competitive growth, synthetic complete medium (SC) PMID:23103169
- YFS1 (Yfs1p): null, competitive growth, minimal medium, Relative fitness score: 1.009 PMID:18622397
- PRY2: null, competitive growth, minimal medium, Relative fitness score: 1.004 PMID:18622397
- RPL41B: null, homozygous diploid, competitive growth, glycerol medium (YPG) PMID:23103169
- KAR5: null, competitive growth, minimal medium, Relative fitness score: 1.001 PMID:18622397
- MIX14: null, competitive growth, minimal medium, Relative fitness score: 1.001 PMID:18622397
- YGL140C: null, competitive growth, minimal medium, Relative fitness score: 1.03 PMID:18622397
- RUB1: null, competitive growth, minimal medium, Relative fitness score: 1.003 PMID:18622397
- BOP3: null, competitive growth, minimal medium, Relative fitness score: 1.013 PMID:18622397
- KTD1: null, competitive growth, minimal medium, Relative fitness score: 1.006 PMID:18622397; null, homozygous diploid, competitive growth, synthetic complete medium (SC) PMID:23103169
- URA8: null, competitive growth, minimal medium, Relative fitness score: 1.004 PMID:18622397
- UTR5: reduction of function, competitive growth, minimal medium, Relative fitness score: 1.002 PMID:18622397
- YPR127W: null, competitive growth, minimal medium, Relative fitness score: 1.003 PMID:18622397
- FES1: null, competitive growth, minimal medium, Relative fitness score: 1.006 PMID:18622397
- PRM8: null, competitive growth, minimal medium, Relative fitness score: 1.001 PMID:18622397; null, homozygous diploid, competitive growth, glycerol medium (YPG) PMID:23103169
- PAU8: null, homozygous diploid, competitive growth, synthetic complete medium (SC) PMID:23103169
- CAB2: reduction of function, competitive growth, minimal medium, Relative fitness score: 1.010 PMID:18622397
- LEU9: null, competitive growth, minimal medium, Relative fitness score: 1.008 PMID:18622397
- HRD1: null, competitive growth, minimal medium, Relative fitness score: 1.029 PMID:18622397
- GPR1: null, competitive growth, minimal medium, Relative fitness score: 1.016 PMID:18622397
- MLH1: null, homozygous diploid, competitive growth, synthetic complete medium (SC) PMID:23103169
- IRC20: null, competitive growth, minimal medium, Relative fitness score: 1.007 PMID:18622397
- MCH1: null, competitive growth, minimal medium, Relative fitness score: 1.009 PMID:18622397; null, homozygous diploid, competitive growth, rich medium (YPD) w/6% ethanol (ETH) PMID:23103169
- APC1: reduction of function, competitive growth, minimal medium, Relative fitness score: 1.003 PMID:18622397
- LAA2: null, competitive growth, minimal medium, Relative fitness score: 1.005 PMID:18622397
- ABZ2: null, competitive growth, minimal medium, Relative fitness score: 1.003 PMID:18622397
- RCO1 (Rco1p): null, homozygous diploid, competitive growth, glycerol medium (YPG) PMID:23103169
- FET4: null, competitive growth, minimal medium, Relative fitness score: 1.002 PMID:18622397
- MAK31: null, homozygous diploid, competitive growth, synthetic oak exudate medium (OAK) PMID:23103169; null, homozygous diploid, competitive growth, conditions that mimic Phase II of a batch fermentation (equi PMID:24040173
- PHO81: null, competitive growth, minimal medium, Relative fitness score: 1.01 PMID:18622397
- ERV46: null, homozygous diploid, competitive growth, synthetic complete medium (SC) PMID:23103169; null, homozygous diploid, competitive growth, conditions that mimic Phase II of a batch fermentation (equi PMID:24040173
- MEI4 (Mei4p): null, competitive growth, minimal medium, Relative fitness score: 1.006 PMID:18622397
- ADH7: null, competitive growth, minimal medium, Relative fitness score: 1.003 PMID:18622397
- ECM33: null, competitive growth, minimal medium, Relative fitness score: 1.001 PMID:18622397
- PGU1: null, competitive growth, minimal medium, Relative fitness score: 1.009 PMID:18622397
- LSB5: null, competitive growth, minimal medium, Relative fitness score: 1.007 PMID:18622397
- GAS4: null, competitive growth, minimal medium, Relative fitness score: 1.014 PMID:18622397
- RGD1: null, competitive growth, minimal medium, Relative fitness score: 1.009 PMID:18622397
- NSE3: reduction of function, competitive growth, minimal medium, Relative fitness score: 1.006 PMID:18622397
- BAS1: null, homozygous diploid, competitive growth, conditions that mimic Phase II of a batch fermentation (equi PMID:24040173
- YLR179C: null, competitive growth, minimal medium, Relative fitness score: 1.007 PMID:18622397
- PEX6: null, homozygous diploid, competitive growth, synthetic complete medium (SC) PMID:23103169
- UTP14: reduction of function, competitive growth, minimal medium, Relative fitness score: 1.001 PMID:18622397
- BCK1: null, competitive growth, minimal medium, Relative fitness score: 1.006 PMID:18622397
- SPO11: null, homozygous diploid, competitive growth, conditions that mimic Phase II of a batch fermentation (equi PMID:24040173
- SLP1: null, homozygous diploid, competitive growth, rich medium (YPD) w/6% ethanol (ETH) PMID:23103169
- MHP1: null, homozygous diploid, competitive growth, glycerol medium (YPG) PMID:23103169; null, homozygous diploid, competitive growth, rich medium (YPD) w/6% ethanol (ETH) PMID:23103169
- SDD1: null, homozygous diploid, competitive growth, synthetic complete medium (SC) PMID:23103169
- YJL150W: null, homozygous diploid, competitive growth, glycerol medium (YPG) PMID:23103169; null, homozygous diploid, competitive growth, conditions that mimic Phase I of a batch fermentation (equiv PMID:24040173
- KNH1: null, homozygous diploid, competitive growth, conditions that mimic Phase I of a batch fermentation (equiv PMID:24040173
- REC107: null, competitive growth, minimal medium, Relative fitness score: 1.017 PMID:18622397; null, homozygous diploid, competitive growth, rich medium (YPD) w/6% ethanol (ETH) PMID:23103169
- FRE5: null, competitive growth, minimal medium, Relative fitness score: 1.015 PMID:18622397
- MGA1 (Mga1p): null, competitive growth, minimal medium, Relative fitness score: 1.004 PMID:18622397
- YGR122W: null, competitive growth, YPD PMID:23103169; null, homozygous diploid, competitive growth, synthetic oak exudate medium (OAK) PMID:23103169
- ODC2: null, competitive growth, minimal medium, Relative fitness score: 1.004 PMID:18622397
- HTD2: null, competitive growth, minimal medium, Relative fitness score: 1.013 PMID:18622397
- YKL091C: null, competitive growth, minimal medium, Relative fitness score: 1.034 PMID:18622397
- DDI1: null, competitive growth, minimal medium, Relative fitness score: 1.005 PMID:18622397; null, homozygous diploid, competitive growth, rich medium (YPD) w/6% ethanol (ETH) PMID:23103169
- MSN2: null, competitive growth, minimal medium, Relative fitness score: 1.011 PMID:18622397; null, homozygous diploid, competitive growth, rich medium (YPD) w/6% ethanol (ETH) PMID:23103169; null, homozygous diploid, competitive growth, synthetic complete medium (SC) PMID:23103169
- HOT13: null, competitive growth, minimal medium, Relative fitness score: 1.004 PMID:18622397
- DFM1: null, competitive growth, minimal medium, Relative fitness score: 1.005 PMID:18622397; null, homozygous diploid, competitive growth, glycerol medium (YPG) PMID:23103169; null, homozygous diploid, competitive growth, rich medium (YPD) w/6% ethanol (ETH) PMID:23103169; 1 more
- VAC14: null, homozygous diploid, competitive growth, conditions that mimic Phase I of a batch fermentation (equiv PMID:24040173
- SWT1: null, competitive growth, minimal medium, Relative fitness score: 1.013 PMID:18622397
- YBL081W: null, homozygous diploid, competitive growth, glycerol medium (YPG) PMID:23103169; null, homozygous diploid, competitive growth, rich medium (YPD) w/6% ethanol (ETH) PMID:23103169
- BUD8: null, competitive growth, minimal medium, Relative fitness score: 1.003 PMID:18622397
- YNL235C: null, homozygous diploid, competitive growth, synthetic complete medium (SC) PMID:23103169
- RRT1: null, homozygous diploid, competitive growth, glycerol medium (YPG) PMID:23103169
- RGC1: null, competitive growth, minimal medium, Relative fitness score: 1.002 PMID:18622397
- FRK1: null, competitive growth, minimal medium, Relative fitness score: 1.002 PMID:18622397
- YBL083C: null, competitive growth, minimal medium, Relative fitness score: 1.036 PMID:18622397
- ROK1: reduction of function, competitive growth, minimal medium, Relative fitness score: 1.010 PMID:18622397
- ENB1: null, competitive growth, minimal medium, Relative fitness score: 1.005 PMID:18622397
- YJR084W (uncharacterized protein): null, homozygous diploid, competitive growth, rich medium (YPD) w/6% ethanol (ETH) PMID:23103169
- RTC4: null, homozygous diploid, competitive growth, glycerol medium (YPG) PMID:23103169; null, homozygous diploid, competitive growth, rich medium (YPD) w/6% ethanol (ETH) PMID:23103169
- ASE1: null, homozygous diploid, competitive growth, glycerol medium (YPG) PMID:23103169
- PRO1: null, homozygous diploid, competitive growth, conditions that mimic Phase I of a batch fermentation (equiv PMID:24040173; null, homozygous diploid, competitive growth, conditions that mimic Phase II of a batch fermentation (equi PMID:24040173
- PGA3 (cytochrome-b5 reductase): reduction of function, competitive growth, minimal medium, Relative fitness score: 1.027 PMID:18622397
- PIC2: null, competitive growth, minimal medium, Relative fitness score: 1.003 PMID:18622397
- OM14: null, competitive growth, minimal medium, Relative fitness score: 1.014 PMID:18622397
- FMC1: null, competitive growth, YPD PMID:23103169; null, homozygous diploid, competitive growth, glycerol medium (YPG) PMID:23103169; null, homozygous diploid, competitive growth, synthetic complete medium (SC) PMID:23103169; 2 more
- DMA1 (ubiquitin-conjugating protein DMA1): null, competitive growth, minimal medium, Relative fitness score: 1.003 PMID:18622397; null, homozygous diploid, competitive growth, glycerol medium (YPG) PMID:23103169; null, homozygous diploid, competitive growth, rich medium (YPD) w/6% ethanol (ETH) PMID:23103169
- DBF4 (protein serine/threonine kinase activating protein DBF4): reduction of function, competitive growth, minimal medium, Relative fitness score: 1.004 PMID:18622397
- VTI1: reduction of function, competitive growth, minimal medium, Relative fitness score: 1.003 PMID:18622397
- YHR138C: null, competitive growth, minimal medium, Relative fitness score: 1.001 PMID:18622397
- HHT2 (histone H3): null, homozygous diploid, competitive growth, synthetic complete medium (SC) PMID:23103169
- TWF1: null, homozygous diploid, competitive growth, glycerol medium (YPG) PMID:23103169; null, homozygous diploid, competitive growth, rich medium (YPD) w/6% ethanol (ETH) PMID:23103169
- EUC1: null, homozygous diploid, competitive growth, rich medium (YPD) w/6% ethanol (ETH) PMID:23103169
- IAT4: null, homozygous diploid, competitive growth, synthetic complete medium (SC) PMID:23103169
- HSP150: null, competitive growth, minimal medium, Relative fitness score: 1.009 PMID:18622397
- HAA1: null, competitive growth, minimal medium, Relative fitness score: 1.008 PMID:18622397
- ATG41: null, competitive growth, minimal medium, Relative fitness score: 1.026 PMID:18622397
- PTK2: null, competitive growth, minimal medium, Relative fitness score: 1.033 PMID:18622397
- SFH5: null, competitive growth, minimal medium, Relative fitness score: 1.012 PMID:18622397
- YML116W-A: null, competitive growth, minimal medium, Relative fitness score: 1.01 PMID:18622397; null, homozygous diploid, competitive growth, glycerol medium (YPG) PMID:23103169
- PEX12: null, homozygous diploid, competitive growth, synthetic complete medium (SC) PMID:23103169; null, homozygous diploid, competitive growth, conditions that mimic Phase I of a batch fermentation (equiv PMID:24040173
- SLX1: null, competitive growth, minimal medium, Relative fitness score: 1.003 PMID:18622397
- FLC3: null, competitive growth, minimal medium, Relative fitness score: 1.001 PMID:18622397; null, homozygous diploid, competitive growth, rich medium (YPD) w/6% ethanol (ETH) PMID:23103169; null, homozygous diploid, competitive growth, synthetic oak exudate medium (OAK) PMID:23103169
- YDL026W: null, competitive growth, minimal medium, Relative fitness score: 1.003 PMID:18622397; null, homozygous diploid, competitive growth, glycerol medium (YPG) PMID:23103169
- ADK2: null, homozygous diploid, competitive growth, glycerol medium (YPG) PMID:23103169
- SUR2: null, competitive growth, minimal medium, Relative fitness score: 1.008 PMID:18622397; null, homozygous diploid, competitive growth, synthetic oak exudate medium (OAK) PMID:23103169
- MPF1: null, competitive growth, minimal medium, Relative fitness score: 1.005 PMID:18622397; null, homozygous diploid, competitive growth, glycerol medium (YPG) PMID:23103169
- PIN3: null, competitive growth, minimal medium, Relative fitness score: 1.004 PMID:18622397
- FAR8: null, competitive growth, minimal medium, Relative fitness score: 1.003 PMID:18622397

Child terms with annotated genes: competitive fitness: increased (ethanol) (635)
